Organism: Homo sapiens
Source: Enrichr library Rummagene signatures
Set type: gene sets mined from supplementary tables of open-access papers
Resource: https://rummagene.com/

Labelled up (22):
STC1, CDH6, EGFR, COL5A1, CPA4, CALD1, SNX10, DYNLT3, MXRA7, GPX7, TNC, DCBLD2, ECT2, CDC6, TM4SF1, PTGFRN, EFNB2, JAG1, BCAT1, IGFBP5, FSTL1, NRP1

Gene set: PMC6573790-supp 069211.118 Supplemental Table S7.xlsx-GBM Vs LGG-Up-regulated Targets In GBM
Study: PMC6573790
